# IFT46

Organism: Homo sapiens
Source: miEAA, miRTarBase mature

microRNAs (3):
- hsa-miR-6750-3p
- hsa-miR-375-3p
- hsa-miR-4330
